# Craniopharyngioma

Organism: Homo sapiens
Source: Enrichr library DisGeNET
Set type: genes associated with a disease
Resource: https://www.disgenet.org

Genes (32):
ATM, BRAF, CA9, CLDN1, CLDN7, CTNNB1, ESR1, FSCN1, GDE1, GHR, H19, IDH1, IGF1R, IGF2, IL6, LGALS1, MAP2K7, MC4R, MIR141, MIR150, MIR15A, MIR21, MIR23A, MIR24-2, PGR,
POMC, POU1F1, PROP1, SHH, SOCS1, TOP2A, VTN
